NR2F1 (nuclear receptor subfamily 2 group F member 1)
Homo sapiens, RegNetwork

Targets (424):
AAMP, ABCC10, ABHD16B, ACP4, ADAM12, ADAMTS19, ADAMTS9, ADGRA2, AFF3, AFG2A, AGMAT, AGMO, AGPS, AHR, AMMECR1, ANKRD11, ANKRD52, ANKS1B, APOA2, APOA4, APOB, APOC3, ARHGAP30, ARHGEF25, ARHGEF26,
ARHGEF5, ARMH3, ARX, ASXL1, ATAT1, ATF4, ATN1, ATP2A3, ATP6V1A, BAG6, BARX1, BAZ1B, BCAR1, BCL11A, BCL11B, BCL9L, BMF, BMP10, C11orf86, C1orf56, C1QL3, C4orf46, CACNB2, CALHM2, CAMSAP3,
CAPN6, CATSPER4, CCDC148, CCDC8, CD151, CDC50B, CDH23, CDK16, CDX1, CFAP97D1, CHCHD10, CHD3, CHP1, CISD1, CITED1, CNTF, COL11A2, COMT, COPS2, CORO2A, CPA2, CPED1, CRABP2, CRACR2B, CXorf65,
CXXC4, CYP17A1, CYP19A1, CYP1A1, DAAM1, DCLRE1C, DCTN1, DDI2, DHX35, DLG4, DMAP1, DNAI1, DNMT3A, DOLPP1, DPF3, DR1, DTX3, EEF1B2, EEF1D, EHMT1, ELAVL4, ELF1, EMX2OS, ENKD1, ENO3,
ENPEP, ENPP7, EPB41, ESR1, ETV2, EYA4, F10, FABP2, FADS3, FALEC, FAM131A, FAM170A, FBXL6, FBXL9P, FGF13, FGF14-IT1, FLOT1, FOXE3, FOXP1, FXYD1, FXYD7, FZD10-AS1, G0S2, GAPDH, GBX1,
GCC2, GGA1, GHRLOS, GNAZ, GOLGA4, GOLT1A, GPR179, GRIN2C, GTF2B, GTPBP3, GVINP1, GXYLT2, H2AX, HADH, HDLBP, HINT2, HNF4A, HOOK2, HOXA3, HOXB5, HRH1, HS6ST2, HSPBP1, HTR1D, IER5,
IFFO1, IL7, INHA, INO80E, INPP5K, INSR, INSYN1, IQANK1, IRAK1, ISG20L2, ISL1, IYD, KANK2, KCNQ1, KLHDC7B, KLHL33, KRT8, KRTAP3-1, KYNU, LGI4, LHB, LHCGR, LIN28B-AS1, LINC-ROR, LINC00671,
LINC00977, LINC02092, LINC02291, LINC02908, LINS1, LMNA, LOC100129046, LOC100506368, LOC730183, LTB, LTBP1, LZIC, LZTR1, MAP6, MAPK7, MAPK8IP1, MAPK9, MCRIP2, MCTP2, MDK, MED8, MEGF8, MGAT1, MGAT2, MIR141,
MIR195, MIR200C, MIR3193, MIR3529, MIR3684, MIR3925, MIR4476, MIR455, MIR4648, MIR4691, MIR4761, MIR4775, MIR497, MIR497HG, MIR608, MIR629, MIR634, MIR718, MIR99A, MLLT6, MLST8, MPL, MRM2, MTMR4, MTPAP,
MTTP, MXI1, MYBPH, MYOD1, NCOA1, NCOA2, NCOR2, NELFB, NHLH1, NOXA1, NR1H3, NR2E1, NRG1, NSDHL, NTF3, NUDCD1, NUDT7, OR1L8, OR4F6, OR4N2, OR4N4, OSBPL11, OTC, P2RX1, PABPC1L2A,
PABPC1L2B, PABPC4L, PAGR1, PAK3, PAK6, PALM3, PALS1, PAM16, PAQR4, PAXX, PCDH7, PCDH9, PCK1, PCNX3, PDLIM2, PGBD1, PGF, PHACTR2, PHB2, PHLDB3, PIGS, PKD1P1, PKLR, PLCD3, PLEKHG2,
PLEKHG6, PLIN5, PLXNB1, POU6F2-AS1, PPARGC1A, PPFIA3, PPP2CA, PPP4R3C, PRELID1, PRKACA, PRMT2IP, PRODH2, PRR14L, PRR7, PRRT2, PSMF1, PTK7, PYY, RAB11FIP3, RAMP2, RARA, RARG, RBM25, RBP2, REST,
RFLNB, RIT1, RMDN2, RNF103, RPL34, RPP21, RPS21, RREB1, RTP3, RUMY1, RUMY2, RUMY4, RXRA, S100A13, SAMD1, SATB1, SAXO2, SCARNA10, SCARNA12, SCG3, SCNM1, SEC31B, SELENOH, SEMA4G, SERPINC1,
SETD1A, SGK1, SH2D3C, SHBG, SHISA6, SHLD1, SIPA1, SIRT7, SLC1A3, SLC22A20P, SLC35E1, SLC40A1, SLC41A1, SLC5A7, SLC7A9, SMAD3, SMARCD2, SMIM20, SMIM24, SNORA41, SNORD51, SNORD88A, SNORD88B, SNORD88C, SNX6,
SOCS2-AS1, SOWAHB, SP1, SP5, SPEM1, SPRY4, SPTBN2, SRFBP1, ST8SIA1, STK11, STOML2, STPG3, SUFU, SYNGAP1, TAGLN2, TAOK3, TFDP2, THOC6, THRA, TIMCC, TMA7, TMEM143, TMEM147-AS1, TMEM259, TMEM82,
TMEM89, TNFAIP2, TNFRSF12A, TNR, TNXA, TNXB, TOMM40, TOMM6, TOMM70, TP53BP1, TPM4, TPP1, TRAF4, TRMT2A, TSC22D4, TSPYL3, TTC19, TTC7B, UBA5, UBE2E1, UCN2, UCP3, UMODL1, UNCX, UQCR10,
USP26, USP37, VARS2, VPS26B, VPS54, VTA1, VWCE, WDR18, WIPF1, WTAP, ZACN, ZAP70, ZBTB22, ZC3H18, ZDHHC19, ZDHHC9, ZFAND2B, ZFAND6, ZIC4, ZMAT2, ZNF436-AS1, ZNF70, ZNF831, ZSWIM3
